Set: MP_ABNORMAL_PALATINE_BONE_HORIZONTAL_PLATE_MORPHOLOGY
Species: Mus musculus
Database: MSigDB 2026.2.Mm, Mammalian Phenotype Ontology
Description: any structural anomaly of the bony plate of the palatine bone that normally fuses with maxillary shelf to form secondary (hard) palate
Exact source: MP:0004537

Members (30):
Arid5b Csrnp1 Cyp51 Dlx2 Dlx5 E330023G01Rik Ednrb Eya1 Fgfr2 Fgfr3 Foxc2 Foxf2 Gli2 Gli3 Irf6 Jag2 Kcnj13 Memo1 Mn1 Msx1 Pax9 Prrx1 Rspo2 Schip1 Sgpl1
Tbx22 Tiparp Vax1 Wdr19 Zfp950
